Gene set: Short palm
Species: Homo sapiens
Database: Enrichr library DisGeNET
Set type: genes associated with a disease
Resource: https://www.disgenet.org

Genes (89):
ADAMTSL2, ANKRD11, ANTXR2, ATP7A, B3GALT6, B3GLCT, BGN, BHLHA9, CCBE1, CDKL5, COL11A1, COL11A2, COL2A1, COL9A2, COMP, CRLF1, CUL4B, DPM1, DVL1, DVL3, DYNC2H1, DYNC2I1, DYNC2I2, EVC, EVC2,
FBN1, FGD1, FGF9, FGFR1, FGFR2, FGFR3, FLNA, FZD2, GATA1, GDF5, GPC3, GPC4, GPX4, HDAC4, HDAC6, HERC2, IFT80, IGF1R, IHH, INPP5K, INPPL1, KAT6B, KCNJ2, KRAS, LMNA,
LTBP3, MAGEL2, MAP3K7, MBD5, MKRN3, MKRN3-AS1, NDN, NOG, NPAP1, ORC1, PIGL, PRKAR1A, PTDSS1, PTH1R, PWAR1, PWRN1, RAB3GAP2, RAI1, RECQL4, RMRP, RNU4ATAC, ROR2, SIL1, SIN3A, SMAD4,
SMARCA2, SNHG14, SNIP1, SNORD115-1, SNORD116-1, SNRPN, TBCE, TBL1XR1, TRIP11, TRPS1, WDR35, WDR81, WNT5A, YY1AP1
